abnormal fetal liver hematopoietic progenitor cell morphology
Mus musculus, Mouse Genome Informatics, Mammalian Phenotype annotations of single-gene genotypes

any structural anomaly of a hematopoietic stem cell that resides in the fetal liver

Identifier: MP:0011246
Synonyms: abnormal fetal liver haematopoietic progenitor cell morphology; abnormal fetal liver hematopoietic stem cell morphology; abnormal foetal liver haematopoietic progenitor cell morphology; abnormal foetal liver haematopoietic stem cell morphology
Parent terms: is a abnormal hematopoietic stem cell morphology

Genes whose perturbation gives this phenotype (7):
- Angptl7 (angiopoietin-like 7): Angptl7<em1Pli>/Angptl7<em1Pli> PMID:25652910
- Brd1 (bromodomain containing 1): Brd1<tm1Hko>/Brd1<tm1Hko> PMID:21753189
- Ing5 (inhibitor of growth family, member 5): Ing5<tm1.1Avo>/Ing5<tm1.1Avo> PMID:37275850
- Mecom (MDS1 and EVI1 complex locus): Mecom<tm1.1Miku>/Mecom<tm1.1Miku> PMID:18682242
- Picalm (phosphatidylinositol binding clathrin assembly protein): Picalm<tm1.2Tmae>/Picalm<tm1.2Tmae> PMID:25552701
- Scmh1 (Scm polycomb group homolog 1): Scmh1<tm1Yota>/Scmh1<tm1Yota> PMID:23207902
- Son (Son DNA binding protein): Son<em1.1Bcgen>/Son<+> PMID:38290089
